Organism: Homo sapiens
Source: DSigDB
Evidence: approved drug, PubChem bioassay activity

Targets (22):
- ADRA1D (adrenoceptor alpha 1D): IC50 0.049 uM
- ADRA2A (adrenoceptor alpha 2A): IC50 0.00212 uM
- ADRA2B (adrenoceptor alpha 2B): IC50 0.00384 uM
- ADRA2C (adrenoceptor alpha 2C): IC50 0.012 uM
- ADRB1 (adrenoceptor beta 1): IC50 4.142 uM
- ADRB2 (adrenoceptor beta 2): IC50 2.761 uM
- CYP3A4 (cytochrome P450 family 3 subfamily A member 4): IC50 1.0 uM
- DRD1 (dopamine receptor D1): IC50 1.728 uM
- DRD2 (dopamine receptor D2): IC50 0.0043 uM
- DRD3 (dopamine receptor D3): IC50 0.00431 uM
- FYN (FYN proto-oncogene, Src family tyrosine kinase): IC50 3.16 uM
- HTR1B (5-hydroxytryptamine receptor 1B): Ki 0.0021 uM; Ki 0.00302 uM
- HTR1D (5-hydroxytryptamine receptor 1D): Ki 0.00263 uM; Ki 0.0043 uM
- HTR1E (5-hydroxytryptamine receptor 1E)
- HTR1F (5-hydroxytryptamine receptor 1F)
- HTR2A (5-hydroxytryptamine receptor 2A): IC50 0.00649 uM
- HTR2B (5-hydroxytryptamine receptor 2B): IC50 0.00346 uM
- HTR2C (5-hydroxytryptamine receptor 2C): IC50 0.056 uM
- HTR5A (5-hydroxytryptamine receptor 5A): Ki 0.01549 uM
- HTR6 (5-hydroxytryptamine receptor 6): IC50 0.00204 uM
- LCK (LCK proto-oncogene, Src family tyrosine kinase): IC50 6.499 uM
- TBXAS1 (thromboxane A synthase 1): IC50 3.064 uM

Compound: ERGOTAMINE
